GO term: nuclear migration by microtubule mediated pushing forces
Species: Nakaseomyces glabratus CBS 138
Database: Gene Ontology annotations
Description: The directed movement of the nucleus by pushing forces exerted by polymerization of backward-extending microtubules.
Identifier: GO:0098863
Parent terms: is a nuclear migration; is a microtubule polymerization based movement; is a microtubule-based transport
Aspect: biological process
Evidence codes: IEA electronic annotation

Genes annotated directly (3):
- CAGL0B02497g: acts upstream of or within, IEA
- CAGL0I02464g: acts upstream of or within, IEA
- TUB2 (beta-tubulin): acts upstream of or within, IEA
